Relations of Homo sapiens USP46-DT in curated interaction databases, through Pathway Commons

USP46-DT interacts with RIGI (BioGRID) [PMID 32513696].